Transcription factor: Kcnh2 (potassium voltage-gated channel, subfamily H (eag-related), member 2)
Organism: Mus musculus
Source: TFLink, small-scale evidence

Targets (9):
- Erg (ETS transcription factor): inferred by curator [TRRUST]; PMID 29087512, 21536859
- Vwf (Von Willebrand factor): inferred by curator [TRRUST]; PMID 29087512, 19359602
- Icam2 (intercellular adhesion molecule 2): inferred by curator [TRRUST]; PMID 29087512, 19359602
- Cdh5 (cadherin 5): inferred by curator [TRRUST]; PMID 29087512, 19359602
- Vim (vimentin): inferred by curator [TRRUST]; PMID 8895512, 29087512
- Lyl1 (lymphoblastomic leukemia 1): inferred by curator [TRRUST]; PMID 29087512, 17053063
- Snai2 (snail family zinc finger 2): inferred by curator [TRRUST]; PMID 22932696, 29087512
- Snai1 (snail family zinc finger 1): inferred by curator [TRRUST]; PMID 22932696, 29087512
- Kcnh2 (potassium voltage-gated channel, subfamily H (eag-related), member 2): inferred by curator [TRRUST]; PMID 29087512, 21536859
